# Primary somatosensory area, upper limb, layer 4

Organism: Mus musculus
Source: Enrichr library Allen Brain Atlas
Set type: genes expressed above or below the brain average in a brain structure
Resource: http://www.brain-map.org/

Up-regulated or higher (301):
Abcd2, Abhd14a, Abl1, Acap1, Ccr9, Acrv1, Acsm3, Acvr1c, Adad1, Adam20, Adat1, Adrb1, Afap1l1, Aggf1, Ammecr1l, Anxa10, Aoc3, Ap4s1, Apba3, Arhgap19, Arhgap45, Arhgef25, Arl13a, Arpp19, As3mt,
Atoh8, Aurka, B3gnt7, Bcas2, Bmp1, Bola1, Brd7, Brsk1, C15ORF39, C15ORF40, C17ORF59, C17ORF99, C3ORF14, Ca5a, Cacnb3, Calhm6, Camta2, Carmil2, Casz1, Ccdc18, Ccdc86, Ccdc92, Ccin, Cd72, Cdc26,
Cdh12, Cebpd, Cebpe, Cenpk, Cep72, Chrm3, Chrnd, CLEC18B, Coch, Col19a1, Crnkl1, Crybb1, Ctu1, Cuedc1, Cyld, Cyth2, Dact2, Ddx19a, Dennd5b, Dlg5, Dnajc21, Dnase1l2, Dnlz, Dpp3, Dpp8,
Dtwd1, E2f8, Efhd2, Efna1, Efna5, Egln1, Enpp2, Espnl, Exoc8, Eya4, Fadd, Fbxo41, Fbxo46, Fcer2a, Fgfr1op2, Fmo5, Foxi3, Foxo3, Foxs1, G2e3, Gabrr2, Gask1b, Gata5, Gatad2b, Gbp4,
Gca, Gipc1, Gmip, Golga2, Gpa33, Gpr132, Gpr158, Gsc2, Gsg1l, Gucy1a1, Hao2, Hdac7, Hddc3, Hecw2, Hes5, Hhipl1, HIST2H2BF, HLA-A, Hmgcl, Hormad2, Hoxb2, Hoxc12, Hoxd12, Hpgds, Hs6st3,
Htra3, Imp3, Il20ra, Iqcj, Irgq, Irx6, Itgav, Itpa, Jdp2, Jsrp1, Katnal1, Kcnh7, Rbp2, Kel, KIAA1715, Klhdc1, Klk5, Klk9, Krt77, Larp1, Loxl3, Lrrc4c, Lrrc57, Lrwd1, Ly6e,
Lyplal1, Magi3, Map3k11, Map3k8, Map4k1, Mapk4, Mast3, Melk, Mettl3, Mical2, Mllt3, Mmgt1, Mnx1, Mpig6b, Mrpl48, Mrps34, Mtus2, Myl2, Mylk3, Myo18a, Myo1b, Myo9b, Nagk, Ncf2, Nectin3,
Neto2, Nherf4, Nlk, Noxa1, Opcml, Opn1sw, Or10s1, OR11L1, Osbpl11, Oxsm, Pak5, Paox, Pcdhb12, Pcdhb4, Pcsk9, Pde8b, Pdk1, Pdzrn3, Pef1, Pgk2, Pgpep1l, Pir, Pitx3, Pak1, Pla2g2e,
Pld4, Polr3gl, Polr3h, Pop5, Ppm1l, Ppp1r37, Prex1, Prrg3, Prss33, Psmg3, Ptgfrn, Ptn, Qtman, Ralbp1, Ramac, Rapgef1, Raph1, Rassf3, Rfc5, Rfwd3, Rgl3, Rhbdd1, Ripk1, Rnf114, Rnf214,
Rorb, Rpap3, Rpp25, Rragd, Sart3, Sema3g, Septin1, Setd2, Sh2d4b, Sidt1, Sinhcaf, Sirt6, Slc26a1, Slc4a11, Slc9a5, Slc9a9, Snw1, Spag5, Spats2l, Spink1, Stap1, Stard8, Syce3, Sytl2, Taar9,
Taf1d, Tap2, Tbc1d30, Tcirg1, Tdg, Tdrd6, Tekt3, Tfam, Thada, Thbs4, Tmem132d, Tmem138, Tmem14a, Tmem214, Tmem215, Tmem220, Tmem42, Tmem86a, Tmprss11e, Tnfrsf11a, Tnfrsf19, Tnnt3, Tnrc18, Trak2, Trim27,
Tspan11, Tspan14, Ttc7, Tut4, Ubxn6, Ulbp1, Usp49, Utp25, Vasn, Vps26c, Vps8, Wnt10a, Wnt9a, Wwc2, Xab2, Xpo5, Ykt6, Yy1, Zbed3, Zbtb45, Zc4h2, Zdhhc8, Zfp507, Zmat5, Znrf4,
Zscan5b

Down-regulated or lower (300):
Aamp, Aarsd1, Aatk, Abat, Abhd4, Adam11, Adcy3, Adcy5, Adcyap1r1, Adgrg1, Ahcyl2, Akr1d1, Aldh1l1, Amigo2, Apeh, Apool, Arhgef10, Arrdc1, Arrdc3, Aspa, Atic, Atp11a, Axl, Baiap3, Bcs1l,
Bpifa1, Btd, Btf3l4, C10ORF76, C16ORF13, C16ORF62, C1ql2, Ca2, Cacfd1, Carhsp1, Cbx5, Ccdc106, Ccdc77, Cd247, Cd81, Cd99l2, Cdh1, Cdh24, Cdk18, Cdkal1, Cdkn2c, Cds2, Cep70, Chek2, Chst2,
Ciao1, Cldn7, Clic6, Clptm1l, Cmtm5, Col16a1, Col2a1, Col6a6, Cp, Crat, Crtc3, Csrp1, Ctnnal1, CTSV, Cyp2e1, Cyp51, Daam2, Dcaf10, Dcn, Dcp1b, Ddc, Dhrs1, Dip2a, Dnai7, Dnajc5g,
Dpysl3, Eif3m, Elmo1, Elof1, Endod1, Entpd2, Ephb1, Eps15l1, Evi2a, Exosc3, Fa2h, Fads1, Fam89b, Fbxl4, Fgf21, Fgfr1, Fhl1, Fibp, Folr2, Fpgs, Fstl1, Fzd8, Galk1, Galnt17, Gatm,
Gba1, Gch1, Get1, Gfra1, Glo1, Glra2, Gltp, Gmps, Gnat1, Gng11, Gpr137, Gpr139, Gpr171, Gprc5b, Grb10, Grik1, Grk2, Gsx2, Gtf2ird1, Gtse1, Gys1, Higd1a, Hmga1, Hook3, Hopx,
Hs6st2, Htr1b, Htr2c, Hydin, Igdcc4, Igf2, Igfbp3, Il17rb, Il17rc, Insig1, Isoc1, Itgb1bp1, Jarid2, Jkamp, Junb, Jund, Jup, Kctd9, Kif5b, Klhl24, Klkb1, Ldlr, Lhfpl3, Limk2, LOC101929327,
Lrig1, Lrp1b, Lrrc42, Maged2, Mgat4c, Mid1, Mki67, Mmaa, Mmp15, Mobp, Mog, Mogat1, Mrpl19, Msto1, Mag, Mtrr, Mvk, Ncam1, Ndrg1, Ndufb4, Neil1, Nfil3, Nfyc, Nit2, Nkiras2,
Npbwr1, Npc1, Nr2e3, Nrip2, Nrsn2, Nts, Odf2l, Os9, Osbpl9, Pacs2, Paip2b, Pak2, Paqr8, Parvg, Pcbp3, Pcp4, Pcsk6, Pdcl2, Pdlim2, Pgm1, Pip5kl1, Pla2g4c, Plekhb2, Plp1, Plxdc2,
Polr2m, Ppm1n, Ppp2r2b, Ppp4c, Prdx1, Mbp, Prkar2a, Prkn, Prr18, Qdpr, Qki, Rad17, Rai14, Rasgrp3, Rbm4, Rcbtb2, Ret, Rexo2, Rfk, Rftn1, Rnd3, Rps24, Rwdd2a, S100a16, Samhd1,
Sc5d, Scand1, Scaper, Scarb1, Sec61g, Selenop, Sema6a, Sema6d, SERPINB1, Sfxn1, Shisal1, Slamf7, Slc17a6, Slc18a1, Slc22a4, Slc34a1, Slc35b2, Slc38a1, Slc5a3, Slc6a9, Sms, Snap91, Snx20, Sparc, Spo11,
Srpra, Srprb, Stat3, STRA13, Stx16, Styxl1, Sytl3, TAS2R7, Tbkbp1, Tfap2e, Th, Thsd7b, Timcc, Tmem106c, Tmem14c, Tmem163, Tmem184b, Tmem247, Tmem63a, Tmx1, Tppp3, Tpra1, Tshz2, Tspan2, Tubb4a,
Tube1, Tulp4, Ube2j1, Ube2v2, Ube3a, Ubqlnl, Ufc1, Ugt8a, Umod, Unc45b, Uso1, Uts2, Vat1l, Wnt2b, Wsb1, Wscd1, Wwtr1, Xbp1, Xkr9, Ywhaq, Zbtb20, Zcchc12, Zfp423, Zfp521, ZNF208
